# COLO849

Organism: Homo sapiens
Source: Harmonizome dataset CCLE Cell Line Gene Expression Profiles
Set type: cell line
Association: gene-cell line associations by differential expression of gene across cell lines
Measurement: gene expression by microarray

High expression (402):
ERVFRD-1, BIRC7, FMN2, NPAS1, SOX10, THBS2, USP19, SLC27A3, CFAP20DC, CPN1, LIMK1, PTPA, OXSM, FRMD4A, VAT1, NPR1, UBP1, ZNF628, DAAM2, MAP3K11, TIMMDC1, PLN, UCN2, PLEKHA4, PES1,
SND1, DHX30, INPP5F, RPL23AP32, PRR7, SELENON, TSPAN14, FARP2, TBC1D10A, RNF123, LAMA4, OAF, TRIML2, MAG, NHSL1, TMEM115, ABCG5, TMEM67, ARAP3, GRIN2D, RAD54L2, CTSZ, ARIH2, SLC35B2, MED15,
LINC00326, WDR91, WWTR1, BIN3, PPP6R2, PCDHB3, PTPN23, CHST10, DDT, NCKAP5L, NHEG1, RELL2, PGAP6, PFKFB4, CILP2, HTN1, FAM178B, MUC7, SPRY4, SH2B3, FXR2, ARHGAP5-AS1, PARVB, GGNBP2, SDC3,
TRIM62, SLC16A6, ZNF654, CDKN2A, S100A1, CLDN20, ART3, TUBB4A, CBX6, TSC22D4, LMF2, SUPT6H, TRIM32, PPY, MMP17, SCO2, ASCC2, UQCC5, LONRF2, EDN3, HSPA6, PCBP4, SND1-IT1, RNF31, ARFGAP1,
GLMP, MGC24103, BCAS3, WFDC1, EGR3, XYLB, STK11IP, ZNF579, ST3GAL6, ABCB5, DCSTAMP, TAC1, TAFA2, CLN8, PELP1, AGPAT1, SOX8, SNRPB2, EDNRB, CALHM4, TMEM17, H2BC9, GHR, ETV5, FOXD3,
MAD2L1BP, QTRT2, SEMA3B, HMGXB4, TFB1M, RNF125, ZYX, MGC16025, HTR2B, FBXL7, SLC39A7, RENBP, VGF, PTPRG, PCMT1, FAHD2A, DIRAS1, LRRC4B, ZSCAN21, PLOD3, LOC100507477, TRAF3IP2, TSNAX, RAI1, PDLIM4,
ZNF394, MKRN1, APOLD1, COL9A3, LPL, SDCBP, SLC44A1, MIER2, PLOD1, NUP50, INTS1, MNT, ZNF827, PRAME, ARNT2, TEX264, TRIP6, MTCL2, SLITRK2, TOMM7, MAP2K2, GATAD2A, BAG6, CTSL, UBTF,
MAP1S, DGKI, ZNF746, CSMD1, SHISA4, ANKRD54, CRTAP, ATOSB, MPZ, ACP5, MTERF1, RSPH9, SASH1, FBXO7, FKBP10, DNASE2B, ARHGDIG, TRIM28, RBM28, TMC6, KLF9, H2AP, HMCN1, ABCA9, TAF1C,
SLC5A4, LGI3, OCA2, ZNF282, UFSP1, NEURL2, ZNF768, LOC100506718, FMO4, EMCN, CDH19, GRINA, GPR3, MPG, KLF16, ZNF697, TMEM87B, REV3L, CARD16, MYO9B, PRKCSH, METRN, CBLN4, SPESP1, PROS1,
ARPC1B, MRGPRX4, ITIH5, ATP5F1D, TNFRSF14, MELTF, C10orf90, HOXA4, ZNF408, NRSN2, SERPIND1, BACE2, GAPDHS, LINC00520, BAP1, FERMT3, S100B, JOSD2, STRN4, BNC2, RAB7A, ETV4, KDR, FURIN, PLPPR2,
DVL2, ZDHHC24, TRIM51, NAGPA, REXO1, PLXNB3, ZC3HC1, CYB561D2, LRRK2, ANK3, UBALD1, ZNF787, ATOX1, CYREN, MITF, GDF15, MYO5A, ZNF106, SLC35E4, USP53, PLA1A, TMEM201, RLBP1, ARMC9, DESI1,
MOGS, FBXL8, NR4A2, MEGF10, TRMT2A, BAX, NDRG1, SPCS1, HIF1A, DUSP4, PHLDB1, SH3BP5, LINC00473, HGS, CCDC134, SLAMF9, DUSP10, ZNF280A, RXRG, MFSD12, NCKIPSD, ST3GAL5, NAGLU, GPR137B, RNF216,
INPP4B, CSPG4, NCLN, ZNF775, CHCHD10, ZNF557, GYPC, IL1RAPL1, LRGUK, CD200, CBX8, FXYD1, TENT5A, MLIP, HR, MIEF1, REG3G, HYAL2, ACAA1, MINK1, MCOLN1, CPXM2, CABIN1, USP4, BMP8B,
ZNF526, DPP7, ASCC3, TUBB2A, PRKCD, SFT2D2, POU3F2, GAREM2, SGSH, MIF, FRMD5, TBC1D7, SH3BP5L, EYA4, MCAM, PRR34, ZMAT3, ATP6V1F, PMEL, SLC37A3, MOSMO, CECR7, RGS9BP, ATP1A1, UNC45A,
USF2, NEIL2, LOXL3, ITGB8, FBXL4, ZNF189, PLTP, ANKS1A, GYS1, FXYD5, FOLH1, GMPPB, SLC45A2, MEPCE, B3GAT3, TNS2, PIP5K1C, PRSS33, ARHGAP5, ZNF574, LINC01587, PLEKHH2, SUPT5H, LOC285000, ITGA7,
HTN3, CTAG2, THEM4, GTF3C1, SUMF2, PRKACA, ZNF337, NRG3, APOD, CMTM7, DBNL, ACTN2, SLC25A44, TBC1D16, NCK2, KHSRP, FASTKD2, GHDC, ESRG, APOA2, DCTN1, UBAP1L, POLR3H, PDE2A, GLB1L,
ACO2, GPNMB

Low expression (280):
VMO1, IL2, SOAT2, OSCAR, LAG3, LOC100505811, IL40, MIP, CHMP1B, PRDX1, TSSK2, PTPN5, PPP1R1A, FAM20A, CRP, POLR2G, PSENEN, LINC01553, ALX4, SMCR8, SLC25A21, LGI1, TMED2, OR3A2, PLAC9,
MAB21L4, LOC100130428, CDC14A, UMODL1, PRDM12, PRKAB1, FABP4, VPS29, GATC, CD3G, RAB6A, DDX3X, ZBTB14, USP14, FBXL21P, MMACHC, FBXL19-AS1, TMEM41B, CFAP52, ZNF232, SARNP, TRAV20, LRIT1, NFYB, RNF112,
GLB1L3, PPP4R1, PWWP2A, RBMXL2, RUFY2, THOC1, PDX1, DLG1, PCDHA3, PRRG2, MAPK14, PRIM2, LAMB2P1, NEUROG2, NEU2, GNAI3, CNOT8, SMCHD1, CFAP210, ZNF460, SLC30A8, ZNF252P-AS1, CDAN1, PLA2G2E, SLC6A7,
MUC12, TLR8, DNAJC21, CD46, RALBP1, GPR65, SIDT1, ELANE, HCG4B, GPRC5D, GDE1, SCNN1B, CARTPT, ZNF334, ANGPT2, CTNNBIP1, CDC42SE2, IRGC, FAM81B, RAB12, RTN3, BIVM, DCUN1D1, FCGRT, RAD52,
KBTBD7, CARNMT1, RPRM, PCBD2, ZFP14, TAF9B, PLPP7, MMRN1, PSMG2, INSL6, KCNB2, CEBPG, ELP4, TMEM40, TMEM185A, KRTAP1-3, RRN3P2, OMD, DSCAML1, HEPACAM, B4GALT1, TMEM62, SNAP91, RESF1, SLC47A2,
EZR, DPT, LEMD3, FBXO39, ABCC6, IRF1, GPHB5, LINC00526, CASZ1, AKR1A1, SEMA3D, ILDR2, CIMIP2B, ZGLP1, ELAPOR1, PRORSD1P, LINC00029, LOC729296, XIRP1, SLC22A8, BBOX1, RFESD, PRG3, ROCK1, STAR,
USF1, POGLUT2, KCNJ16, PNRC2, MED10, KCNE3, SEC24B-AS1, TLR5, KATNBL1, PNLDC1, PRKRA, CFAP58, EEF1AKMT1, PAK6-AS1, PTPN11, MED21, PRSS1, LOC100379224, SIKE1, ENTREP2, PSPN, ANGPT4, MYL2, PSEN1, ATF1,
PMCH, BLTP1, LATS1, MGARP, C20orf173, CENATAC, KLF13, SPMIP6, LRRC55, ZIM3, FAM228A, SMNDC1, ARHGAP26, YARS2, ZCCHC8, JPT1, LOC100127974, ATAD3C, FSIP1, SLC6A14, SPMAP1, FGR, ZNF491, SUGT1P3, BMAL2,
FPR1, CHST4, PSMD10, GPR174, CCDC170, EXD3, CASP6, CT62, LINC02877, DBT, GTF2I, LINC00226, KMO, ERICH5, FRS2, BEST4, ATP6V0D2, KANSL2, ADGRG2, TSKS, LAX1, VN1R1, ITGB1BP2, ABLIM2, MFAP3,
UBE2D2, KRTAP2-2, LAMA3, LOC100507201, NOVA1, CCT2, HIPK1, VBP1, LOC100132356, CD79A, CBX5, MITD1, NFKBIA, COMMD10, PSORS1C1, LLPH, SHISA7, ITGB2, H3-4, LINC00305, NKX2-8, ITIH1, PDGFRB, VAMP7, ING4,
SOS2, ZNF75D, ZNF449, SPI1, NUP37, BTBD10, ZDHHC11, FATE1, RPAP3, CORIN, PKP1, IRAK2, CNTN5, LOC100506730, ANAPC16, CCR9, CATSPER3, MIR29C, CAPRIN1, HMGB3, BTF3L4, STIP1, NLRP6, CDADC1, OR12D3,
F9, PITPNM3, NADK2, BBS1, RFPL1S
